neurodevelopmental disorder with spasticity, thin corpus callosum, and decreased brain white matter
Homo sapiens, Rat Genome Database disease ontology annotations

An autosomal recessive intellectual developmental disorder characterized by mild to moderate global developmental delay, mildly to moderately impaired intellectual development, and progressive spasticity of the lower limbs with hyperreflexia that has material basis in homozygous or compound heterozygous mutations in the RPS6KC1 gene on chromosome 1q32.

Identifier: DOID:0070697
Synonyms: NEDSCW
Parent terms: is a autosomal recessive intellectual developmental disorder
Evidence codes: IAGP association of genotype and phenotype

Genes annotated directly (1):
- RPS6KC1 (ribosomal protein S6 kinase C1): IAGP from ClinVar; IAGP from OMIM
